Organism: Xenopus tropicalis
Source: Gene Ontology annotations
Aspect: cellular component
Evidence codes: IBA biological aspect of ancestor

Genes annotated directly (3):
- sgo1 (shugoshin 1): part of, IBA
- sgo2 (shugoshin 2): part of, IBA
- smc3 (structural maintenance of chromosomes 3): part of, IBA

GO term: mitotic cohesin complex
A cohesin complex that mediates sister chromatid cohesion during mitosis; has a subunit composition distinct from that of the meiotic cohesin complex.
Identifier: GO:0030892
Parent terms: is a cohesin complex
